blastodisc
Danio rerio, ZFIN single-gene phenotypes, by affected structure or process

Embryonic structure that is the dome of cytoplasm that segregates from the yolk toward the animal pole during and after the one cell-stage, and which undergoes cleavage.

Identifier: ZFA:0001175
Parent terms: is a embryonic structure
Child terms with annotated genes: blastomere (40)
Aspect: zebrafish anatomy

Genes whose perturbation gives this phenotype (15):
- amotl2a (angiomotin like 2a): (anatomical margin increased amount) TU + MO1-amotl2a ZDB-PUB-120301-7; (anatomical margin increased distribution) TU + MO1-amotl2a ZDB-PUB-120301-7; (anatomical margin spatial pattern) TU + MO1-amotl2a ZDB-PUB-120301-7
- ctsba (cathepsin Ba): (decreased amount) ctsba<p24bdth/+> ZDB-PUB-160220-5; (decreased amount) ctsba<p24bdth/p24bdth> ZDB-PUB-160220-5
- dchs1b (dachsous cadherin-related 1b): (decreased size) dchs1b<fh275/fh275> ZDB-PUB-150711-1
- dync1li1 (dynein, cytoplasmic 1, light intermediate chain 1): (furrowed) TU + MO1-dync1li1 + MO4-tp53 ZDB-PUB-161224-20; (furrowed) TU + MO1-dync1li1 ZDB-PUB-161224-20
- dync1li2 (dynein, cytoplasmic 1, light intermediate chain 2): (furrowed) TU + MO2-dync1li2 ZDB-PUB-161224-20; (furrowed) TU + MO1-dync1li2 + MO4-tp53 ZDB-PUB-161224-20; (furrowed) TU + MO1-dync1li2 ZDB-PUB-161224-20
- eomesa (eomesodermin homolog a): (deep blastomere shape) eomesa<fh105/fh105> (AB) ZDB-PUB-111207-4; (deep blastomere crowded) eomesa<fh105/fh105> (AB) ZDB-PUB-111207-4
- grip2a (glutamate receptor interacting protein 2a): (basal region mislocalised) grip2a<p08ajug> ZDB-PUB-160217-1; (basal region mislocalised) grip2a<p06ucal> ZDB-PUB-160217-1; (basal region mislocalised) grip2a<t2800> ZDB-PUB-160217-1
- igf2bp3 (insulin like growth factor 2 mRNA binding protein 3): (cleavage furrow increased amount) igf2bp3<hza57/hza57> (AB) ZDB-PUB-200305-5; (cleavage furrow increased amount) igf2bp3<hza58/hza58> (AB) ZDB-PUB-200305-5; (cleavage furrow structure) igf2bp3<hza57/hza57> (AB) ZDB-PUB-200305-5
- lft1 (lefty1): (anatomical margin increased amount) lft1<a145/a145> ZDB-PUB-171208-5
- macf1a (microtubule actin crosslinking factor 1a): (absent) macf1a<p11cv/p11cv> ZDB-PUB-110119-14
- mid1ip1l (MID1 interacting protein 1, like): (peripheral region mislocalised) mid1ip1l<t9792> ZDB-PUB-180508-2; (decreased height) mid1ip1l<t9792/t9792> ZDB-PUB-160312-8
- ptbp1a (polypyrimidine tract binding protein 1a): (decreased size) ptbp1a<p50ada> ZDB-PUB-090814-10
- ttc28 (tetratricopeptide repeat domain 28): (morphology) ttc28<stl363/stl363> ZDB-PUB-180509-28
- valopa (vertebrate ancient long opsin a): (hypoplastic) RW + CRISPR2-valopa + CRISPR3-valopa ZDB-PUB-161030-7
- valopb (vertebrate ancient long opsin b): (hypoplastic) RW + CRISPR1-valopb + CRISPR2-valopb ZDB-PUB-161030-7

Further genes annotated to more specific terms (35):
hwa tubg1 zfyve26 stat3 rab25a mcm3l cacnb4b ybx1 linc.terminator hs2st1a aurkb tmi nanog cacnb4a birc5b kdm2aa flot2a vwa8 kif5ba bmb ikbkb appb slbp2 piwil2 irag2
cd248b rab25b pcgf1 pou5f3 nebel sass6 mxp ipo8 depdc1b alkbh4
